negative regulation of angiogenesis (GO:0016525)
Rattus norvegicus, miEAA, GO Annotations mature

microRNAs (1):
rno-miR-193a-5p
